Organism: Canis lupus familiaris
Source: Gene Ontology annotations
Aspect: biological process
Evidence codes: IEA electronic annotation

Genes annotated directly (1):
- CDK1 (cyclin dependent kinase 1): involved in, IEA

Further genes annotated to more specific terms (3):
NUMA1, MAD2L1BP, SKA3

GO term: positive regulation of mitotic sister chromatid segregation
Any process that starts or increases the frequency, rate or extent of sister chromatid segregation during mitosis.
Identifier: GO:0062033
Parent terms: is a regulation of mitotic sister chromatid segregation; is a positive regulation of chromosome segregation; is a positive regulation of chromosome organization
Regulates: positively regulates mitotic sister chromatid segregation
Child terms with annotated genes: negative regulation of mitotic spindle assembly checkpoint signaling (2); positive regulation of mitotic spindle elongation (1)
